Organism: Homo sapiens
Source: Harmonizome dataset DGIdb Drug Targets 2026
Set type: drug
Association: protein-drug associations by data aggregation and curation
Measurement: association by data aggregation

Genes (17):
- SMARCA2 (SWI/SNF related BAF chromatin remodeling complex subunit ATPase 2)
- MEN1 (menin 1)
- KMT2A (lysine methyltransferase 2A)
- RACGAP1 (Rac GTPase activating protein 1)
- RAD52 (RAD52 DNA repair protein)
- RECQL (RecQ like helicase)
- APEX1 (apurinic/apyrimidinic endodeoxyribonuclease 1)
- POLB (DNA polymerase beta)
- FEN1 (flap structure-specific endonuclease 1)
- POLI (DNA polymerase iota)
- SMAD3 (SMAD family member 3)
- POLK (DNA polymerase kappa)
- KDM4E (lysine demethylase 4E)
- IDH1 (isocitrate dehydrogenase (NADP(+)) 1)
- MAPT (microtubule associated protein tau)
- NFE2L2 (NFE2 like bZIP transcription factor 2)
- EHMT2 (euchromatic histone lysine methyltransferase 2)

Set: CHEMBL:CHEMBL19954
Link: https://dgidb.org/results?searchType=drug&searchTerms=CHEMBL:CHEMBL19954
